Organism: Homo sapiens
Source: ChEA3 tissue library, innate immunity
Content: genes co-expressed with the factor in samples of this tissue

Co-expressed genes (299):
OR4K13, UGT2B25P, AC005741.2, OR2M5, OR52E7P, CTB-60B18.17, VN1R12P, AC019185.2, OR2T12, OR8A2P, HMGN1P9, BSNDP1, OR2J1, RP11-440L16.1, SNHG28, CCDC70, RP11-287F9.1, KRT77, RP11-84A14.6, RP11-778D9.9, RBPMS2, OR9G3P, IGLVI-38, ANKS6, MYH14,
RP11-408E5.4, SELENON, RFKP2, RP11-334E6.4, DEFB136, RP4-667H12.4, CT47A12, TIPE3, PNLIP, PRAMEF31P, KRT76, SLC25A3P1, GJB6, OR4A19P, BTG3P1, RP11-265D19.7, ATP2B3, SLC30A3, OR8I2, DLX3, REG1A, OR4M1, OR8U1, RP6-127F18.2, OR2D3,
OR4A6P, OR4A50P, OR4Q3, AC139712.2, STAC2, CTD-2509G16.1, VN1R8P, RP11-622O11.5, KRTAP19-4, RP11-1195F20.7, AC027124.2, OR8B8, AC092638.1, OR2AD1P, VSTM2L, OR7G2, MLXIPL, LCMT2, RP11-107E21.1, OR4M2, CYP2A7, NUDT4, RP13-34L8.8, RP11-322A17.3, RP11-226F19.1,
RP4-604G5.3, TET1P1, PKNOX2, TUBB4BP4, COL11A2, RP11-399D15.1, USP17L17, PRAM1, ACP3, RP11-501H19.2, RFLNB, UGT2B24P, OR4K8P, RP11-164A6.1, BPY2, BPY2B, BPY2C, VIT, CAPN11, RP11-530I17.2, UBDP1, SZRD1, RNF6P1, CYP2C59P, DLX4,
RP11-329N22.2, CYLC1, KRTAP21-4P, MTND2P39, NF1P2, TOPORSLP, TIE1, KRT8P28, MEIS2, CPNE6, EPYC, SSX11P, PCDH1, RP11-15D14.1, MPL, GOLGA6L3P, OR2AG1, OR5B10P, RP11-80F22.8, XKRX, FLRT2, BTF3L4P4, OR4D11, CDCA4P2, RP11-59D5__B.3,
OR6U2P, ABCB9, RP1-317E23.6, GARIN3P1, RP11-816B4.1, RP11-159K7.1, PPP1R26P3, KRT78, RPL26P20, OR7A3P, KCNH4, DCAF13P2, RP11-68D16.2, BUD31P1, GALNT12, RP11-432I13.5, DOCK5, TRIM54, CRABP2, AC171558.2, RP11-353J17.3, RP11-375N15.1, BPIFB6, LRRC28, NKX2-2,
CH17-333M13.1, FAM231A, GABRA4, HMX3, OR7E90P, MTND6P4, CLCA4, CTAGE16P, OR5W1P, GSX1, ZNF585B, PDZPH1P, OR9R1P, HS3ST6, RP11-807E13.2, NPM1P40, FRG2JP, RP11-536C10.3, MTATP6P1, RPS3AP2, COX5BP3, SNAP29, KRT3, CCDC88C, PRSS51,
IGKV1OR2-1, RP11-344N17.9, RP11-131J4.12, CYP2G1P, RP4-775C13.2, RP11-582E3.5, PRAME, OR4K11P, POU3F1, KCNC3, ANKRD36B, DEFB132, RP11-131K17.1, OXA1L, RPS3AP24, DYNLRB1, GJA10, MT-ND2, RP1-261G23.4, RP11-348M3.2, NF1P9, AQP7P1, LONRF2, BANF2, BCAR1P1,
CTD-2336H13.1, VN1R93P, RAC2, AF254982.2, DRC11L, DUXAP9, CICP22, AC010153.3, OR7E47P, RP11-550A18.1, CLCA3P, GFOD1, ANKRD34A, ZFHX2, MT-ND3, KRTAP5-7, TUBB4BP1, OR2AS1P, ZNF609, OR7E94P, TRIM66, OR5D15P, RP11-1109M24.12, CTB-23I7.1, CH17-53B9.4,
IGSF10, OR7E116P, OR8K1, CKMT1B, AC005178.1, RP1-81D8.6, CTD-2313N18.8, MTND2P28, BEAN1, OR5G1P, RP11-560B16.5, TAFA3, ADCY4, PRKCA, PPP1R10, CREB3L2, EMX1, TRIM51, BRPF1, OR52S1P, SLC9A3P1, AQP7, FAXDC2, AC097463.1, IGHVII-31-1,
C2orf92, TNFRSF21, MAS1LP2, OR9M1P, IGHVIII-44, RP11-549A6.1, APOC4-APOC2, DCSTAMP, SPAM1, COLQ, HNRNPH1P1, ST6GALNAC6, PGBD4P2, ST13P14, RP11-146E13.5, RP11-58C22.1, BCAR1P2, C15orf62, CEND1P1, THUMPD1P1, POLR2J3, OR10Q1, ZFP91-CNTF, UBE2V1, RP11-294C11.1,
AC006427.2, VN1R7P, MT-ND1, ANKRD13B, SLC44A2, SSC5D, RP11-792A8.1, DNAJC5G, ALOX5AP, RAP1GAP, SHC4, PER2, AC005779.2, OR6Q1, SERTAD2, KCNIP2, OR4A13P, RP5-964H19.2, RP3-497J21.1, RP11-74M13.6, TSEN15P3, RP4-614C10.4, ZBTB7C, CTD-3074O7.7

Transcription factor: FOXN1 (forkhead box N1)
